# ZNF169 (zinc finger protein 169)

Organism: Homo sapiens
Source: ChEA3 tissue library, upper GI
Content: genes co-expressed with the factor in samples of this tissue

Co-expressed genes (300):
ZNF835, FOXH1, AC062022.1, GS1-541M1.2, RP11-293G6__B.8, CST8, RPS3AP33, AFG3L2P1, ZNRF2P1, AC018463.4, RPL23AP12, GPX1P2, RFPL2, GARIN5A, AC092610.12, HSP90AB6P, PP2D1, BBIP1, HLA-DOA, C17orf75, GRAP2, RP11-309P22.1, AL049794.1, RP11-458I7.1, LRRC74B,
CTD-2301A4.3, OR1N2, C16orf78, SOCS5P2, RPL7P24, RP11-158I3.1, ZNF28, HMGB1P37, RP4-535B20.2, LRRC66, DELEC1, RP11-299H22.3, TEX9, GDPD4, CECR2, LRRC72, RP11-864G5.1, GTF2IRD2, SLC12A3, RPS2P35, RPL5P15, HRG, ZNF793, MOB4, AC083899.1,
AC254952.1, RASGEF1C, HTR5BP, MROH9, HINFP, KLHDC8A, RP11-331G2.6, SPATA6L, ZNF549, RP11-118B18.3, GLT1D1, RTL8B, AC243734.1, RPS26P13, SPTSSB, OR10AE1P, DPPA2, ABHD18, POLG2, FAHD2CP, HAUS7, GRIK4, MB21D2, ELOVL4, RGS17,
RPL21P71, DET1, COA8, ZKSCAN3, PLIN5, RPL36A, CISD2, DUSP19, LRRC37A9P, GDPD1, PROSER3, NXNL2, CHST13, MRRF, LDHAP5, RPL23AP49, GLRA1, HELB, RPS12P27, BTBD8, AC010677.5, STAP1, GPR137C, TNRC18P2, CTB-167G5.6,
SKP1, GPN2, MAP3K7CL, PPIL4, ZNF18, ZNF714, ZNF347, HDAC1P2, ZNF675, ZNF527, FAH, PIPOX, MLANA, NWD1, SLC25A16, RPL35P4, SPOUT1, RP11-432B6.3, RP3-393P12.1, RP11-583F2.1, HILPDA, SSU72, ADPRM, LHX5, OR7A5,
AC026271.5, MPV17L, CACNB4, BRINP1, CYCSP4, RPL39L, CFAP77, RAD51D, TOGARAM2, RYK, GGNBP1, CCDC169, NFAM1, GLRX2, RP11-814E24.3, UNC13C, MCF2L2, FAM228B, GREB1, FAM106A, ZNF773, SLC30A4, APAF1, C15orf40, CTB-159G17.4,
SRD5A1, WAC, CASP16P, PDE9A, AL136097.1, IQCF3, BCL2L15, CCDC200, AC092155.1, PRSS54, G2E3, PBDC1, EXOSC8, LYRM7, SNRPE, USP4, MPV17, DOCK8-AS1, RHOH, C3orf62, AC156455.2, TMEM209, LRRIQ3, RP11-564A8.4, C1orf56,
SYNPR, RPL21P7, GFI1B, FKBP7, DDTL, SEC31B, DMRTC1B, P2RX5-TAX1BP3, PTPRVP, CCL28, BMP8B, TCL1B, CD84, NIPSNAP3B, ZNF702P, RP11-20O24.1, CTD-2574D22.6, CCDC62, RP11-459A10.1, KLKP1, TFCP2, DMRTC1, R3HDM2P2, MIEN1, DORIP1,
ZSCAN9, TMC8, MTARC2, RP11-260N14.1, EGFEM1P, OPRD1, APOBEC3D, SULT2A1, RP1-140K8.2, MTHFD2L, TRNT1, HRH4, ZNF603P, ZNF556, SLC25A33, MX2, CNRIP1, HNRNPA1P40, RP11-717K11.2, SPOP, RP5-1000K24.2, CCN6, ARHGEF9, GABARAPL2, MACIR,
HERC2P8, APOBEC4, CA5A, RP11-44D5.1, AC016700.6, DNAJC22, SRP72P2, SYCE1L, CEP43, FAM153A, LRRC43, UPF3B, TMEM236, SOD1, LRRC37A7P, BEST3, FAM153B, TMPRSS12, HERC2P5, RP4-675G8.3, PSMA2, C2orf92, RIIAD1, COL20A1, CRIPTO,
DGCR6, CCT6B, TSLIG3C, LHFPL3, SNX22, RPS3AP6, GMNN, RASGEF1B, EVA1A, NALCN, CAMK2A, ASB3, RAB21, FBXO15, NUGGC, F2RL3, FTLP6, SARNP, CYP2C19, ZNF285, ERMAP, SNX29P1, TIGD6, ZNF382, PCDHA4,
RP11-294O2.1, SEC14L6, RPL21P112, RILPL1, PRDX4, POTEC, TCF25, RP11-749H20.3, SALL4, CLDN12, COX17, RPS3AP26, FAM151B, ZNF124, MTFP1, SPHAR, RP11-15B17.2, HCAR1, RP11-58K22.2, GPATCH11, RP11-745O10.4, SGK3, LINC02898, LRRC57, GOLGA8IP
